microRNA set: VEGF-activated neuropilin signaling pathway involved in axon guidance (GO:1902378)
Species: Mus musculus
Database: miEAA, GO Annotations indirect mature

microRNAs (1):
mmu-miR-200a-3p
